# scrotal fold skin

Organism: Mus musculus
Source: Alliance of Genome Resources curated wild-type expression
Aspect: anatomical structure

Genes expressed here (2):
- Cma1 (chymase 1, mast cell): (TS26, RNA in situ) PMID:16777228
- Tpsb2 (tryptase beta 2): (TS26, RNA in situ) PMID:16777228

Identifier: EMAPA:30627
Parent terms: is a male reproductive system epithelium; part of scrotal fold
